Organism: Homo sapiens
Source: miEAA, GO Annotations indirect mature

microRNAs (3):
- hsa-miR-186-5p
- hsa-miR-22-3p
- hsa-miR-335-5p

microRNA set: detection of molecule of bacterial origin (GO:0032490)
